Urogenital Abnormalities
Homo sapiens, Comparative Toxicogenomics Database

Identifier: MESH:D014564

Marker or mechanism genes (4):
- HOXA11 (homeobox A11): PMID 35253374
- TGFB2 (transforming growth factor beta 2): PMID 9217007
- SAMD9 (sterile alpha motif domain containing 9): PMID 27182967
- FGD1 (FYVE, RhoGEF and PH domain containing 1): PMID 10930571, 11093277, 7954831
